# viral process

Organism: Arabidopsis thaliana
Source: Gene Ontology annotations
Aspect: biological process
Evidence codes: IMP mutant phenotype

A multi-organism process in which a virus is a participant. The other participant is the host. Includes infection of a host cell, replication of the viral genome, and assembly of progeny virus particles. In some cases the viral genetic material may integrate into the host genome and only subsequently, under particular circumstances, 'complete' its life cycle.

Genes annotated directly (2):
- RH8 (RNAhelicase-like 8): acts upstream of or within, IMP PMID:19880609
- TIP (TCV-interacting protein): involved in, IMP PMID:24418554

Further genes annotated to more specific terms (19):
- CRL (crumpled leaf)
- ERMO2 (Sec23/Sec24 protein transport family protein)
- MPI7 (CAMV movement protein interacting protein 7)
- NSI (nuclear shuttle interacting)
- OBE1 (potyvirus VPg interacting protein (DUF1423))
- OBE2 (potyvirus VPg interacting protein (DUF1423))
- PCAP1 (plasma-membrane associated cation-binding protein 1)
- PDLP1 (plasmodesmata-located protein 1)
- PDLP2 (plasmodesmata-located protein 2)
- PDLP3 (plasmodesmata-located protein 3)
- PDLP4 (plasmodesmata-located protein 4)
- PMH1 (putative mitochondrial RNA helicase 1)
- RTM1 (Mannose-binding lectin superfamily protein)
- RTM2 (HSP20-like chaperones superfamily protein)
- SAMDC (S-adenosylmethionine decarboxylase)
- SGR4 (Vesicle transport v-SNARE family protein)
- SYTA (synaptotagmin A)
- TOM1 (tobamovirus multiplication 1)
- TOM3 (tobamovirus multiplication protein 3)

Identifier: GO:0016032
Synonyms: virus process
Parent terms: is a biological_process
Child terms with annotated genes: viral life cycle (6); viral genome replication (4); viral replication complex formation and maintenance (2); transport of virus (15)
